# reelin-mediated signaling pathway

Organism: Mus musculus
Source: Gene Ontology annotations
Aspect: biological process
Evidence codes: IDA direct assay; IGI genetic interaction; IMP mutant phenotype; ISO sequence orthology; NAS non-traceable author statement

The series of molecular signals initiated by the binding of reelin (a secreted glycoprotein) to a receptor on the surface of a target cell, and ending with the regulation of a downstream cellular process, e.g. transcription.

Genes annotated directly (12):
- Lrp8 (low density lipoprotein receptor-related protein 8, apolipoprotein e receptor): involved in, IDA PMID:10571241; IMP PMID:18778775; IMP (occurs in hippocampal neuron) PMID:21852430
- Crkl (Crk like proto-oncogene, adaptor protein): acts upstream of or within, IMP PMID:17394141; IGI with Crk PMID:18477607; IGI with Crk PMID:19074029
- Reln (reelin): involved in, IDA PMID:10571240; IDA PMID:10571241; IDA PMID:10880573; NAS PMID:21844191; 1 more
- Fkrp (fukutin related protein): acts upstream of or within, IMP PMID:28039900
- Fyn (Fyn proto-oncogene, Src family tyrosine kinase): involved in, IDA PMID:12526739
- Rnf7 (ring finger protein 7): acts upstream of negative effect, IMP PMID:24210661
- Crk (Crk proto-oncogene, adaptor protein): acts upstream of or within, IGI with Crkl PMID:18477607; IGI with Crkl PMID:19074029
- Pafah1b1 (platelet-activating factor acetylhydrolase, isoform 1b, subunit 1): involved in, IMP PMID:17330141
- Dab1 (disabled 1): involved in, IMP PMID:12526739; IMP PMID:9338784; IMP PMID:9338785
- Cul5 (cullin 5): acts upstream of negative effect, IMP PMID:17974915; IMP PMID:24210661
- Stat5a (signal transducer and activator of transcription 5A): acts upstream of or within, ISO PMID:29581031
- Vldlr (very low density lipoprotein receptor): involved in, IDA PMID:10571241; IGI with Lrp8 PMID:18778775

Complexes and other annotated entities (1):
- Reelin complex: involved in, NAS PMID:21844191

Identifier: GO:0038026
Synonyms: reeler-mediated signaling pathway; reelin-mediated signal transduction pathway; reelin-mediated signalling pathway
Parent terms: is a cell surface receptor signaling pathway
